SELENOP (Homo sapiens): relations recorded in MSigDB transcription factor motif sets

SELENOP has its expression controlled by FOXF2; FOXO1; FOXO3; FOXO4; HNF4A; TCF3.